Abnormal Tooth Morphology (MP:0002100)
Mus musculus, Enrichr library KOMP2 Mouse Phenotypes 2022

Set type: genes associated with a phenotype
Resource: https://www.mousephenotype.org/

Genes (76):
- Kat14 (lysine acetyltransferase 14)
- Chd1 (chromodomain helicase DNA binding protein 1)
- Tyro3 (TYRO3 protein tyrosine kinase 3)
- Zdhhc20 (zinc finger, DHHC domain containing 20)
- Erf (Ets2 repressor factor)
- Gfpt2 (glutamine fructose-6-phosphate transaminase 2)
- Ltbp1 (latent transforming growth factor beta binding protein 1)
- Zc3hc1 (zinc finger, C3HC type 1)
- Asphd1 (aspartate beta-hydroxylase domain containing 1)
- Esyt1 (extended synaptotagmin-like protein 1)
- Exoc3l2 (exocyst complex component 3-like 2)
- Camk4 (calcium/calmodulin-dependent protein kinase IV)
- Fam219a (family with sequence similarity 219, member A)
- Ncoa3 (nuclear receptor coactivator 3)
- Atg4b (autophagy related 4B, cysteine peptidase)
- Tmem273 (transmembrane protein 273)
- Ypel2 (yippee like 2)
- Ppp2r1b (protein phosphatase 2, regulatory subunit A, beta)
- Ptbp2 (polypyrimidine tract binding protein 2)
- Pitx2 (paired-like homeodomain transcription factor 2)
- Cabp5 (calcium binding protein 5)
- Ropn1l (ropporin 1-like)
- Nfam1 (Nfat activating molecule with ITAM motif 1)
- Sirt1 (sirtuin 1)
- Rlbp1 (retinaldehyde binding protein 1)
- Samm50 (SAMM50 sorting and assembly machinery component)
- Apoe (apolipoprotein E)
- Itgb6 (integrin beta 6)
- Kcnn4 (potassium intermediate/small conductance calcium-activated channel, subfamily N, member 4)
- Adam23 (a disintegrin and metallopeptidase domain 23)
- Bbx (bobby sox HMG box containing)
- Aff3 (AF4/FMR2 family, member 3)
- Fgf20 (fibroblast growth factor 20)
- Setd5 (SET domain containing 5)
- Lhx5 (LIM homeobox protein 5)
- Clock (clock circadian regulator)
- Hsd17b4 (hydroxysteroid (17-beta) dehydrogenase 4)
- Mmp20 (matrix metallopeptidase 20 (enamelysin))
- Pdss2 (prenyl (solanesyl) diphosphate synthase, subunit 2)
- Ddc (dopa decarboxylase)
- Slc6a3 (solute carrier family 6 (neurotransmitter transporter, dopamine), member 3)
- Sparc (secreted acidic cysteine rich glycoprotein)
- Anks4b (ankyrin repeat and sterile alpha motif domain containing 4B)
- Wiz (widely-interspaced zinc finger motifs)
- Lrrk1 (leucine-rich repeat kinase 1)
- Lgr6 (leucine-rich repeat-containing G protein-coupled receptor 6)
- Odaph (odontogenesis associated phosphoprotein)
- Bcorl1 (BCL6 co-repressor-like 1)
- Eif3k (eukaryotic translation initiation factor 3, subunit K)
- Rgs2 (regulator of G-protein signaling 2)
- Lamb3 (laminin, beta 3)
- Slc25a21 (solute carrier family 25 (mitochondrial oxodicarboxylate carrier), member 21)
- Mink1 (misshapen-like kinase 1 (zebrafish))
- Zfat (zinc finger and AT hook domain containing)
- Wsb2 (WD repeat and SOCS box-containing 2)
- Mex3b (mex3 RNA binding family member B)
- Tent5a (terminal nucleotidyltransferase 5A)
- Meis3 (Meis homeobox 3)
- Slc38a10 (solute carrier family 38, member 10)
- Rhobtb3 (Rho-related BTB domain containing 3)
- Amelx (amelogenin, X-linked)
- Tead1 (TEA domain family member 1)
- Chuk (conserved helix-loop-helix ubiquitous kinase)
- Hipk2 (homeodomain interacting protein kinase 2)
- Pbx3 (pre B cell leukemia homeobox 3)
- Gkn1 (gastrokine 1)
- Miga2 (mitoguardin 2)
- Agap1 (ArfGAP with GTPase domain, ankyrin repeat and PH domain 1)
- Cyp2e1 (cytochrome P450, family 2, subfamily e, polypeptide 1)
- Prdm8 (PR domain containing 8)
- Npepps (aminopeptidase puromycin sensitive)
- Itga11 (integrin alpha 11)
- Fmc1 (formation of mitochondrial complex V assembly factor 1)
- Itch (itchy, E3 ubiquitin protein ligase)
- Spred1 (sprouty protein with EVH-1 domain 1, related sequence)
- Os9 (amplified in osteosarcoma)
